Set: protein localization to cell surface (GO:0034394)
Species: Danio rerio
Database: FishEnrichr library GO Biological Process GeneRIF
Set type: genes linked to the term through PubMed papers that mention both

Genes (14):
- ap1b1 (adaptor related protein complex 1 subunit beta 1)
- atp1a1a.1 (ATPase Na+/K+ transporting subunit alpha 1a, tandem duplicate 1)
- cdh2 (cadherin 2, type 1, N-cadherin (neuronal))
- cdon (cell adhesion associated, oncogene regulated)
- cfap298 (cilia and flagella associated protein 298)
- crb2a (crumbs cell polarity complex component 2a)
- crb2b (crumbs cell polarity complex component 2b)
- crb3a (crumbs cell polarity complex component 3a)
- erbb2 (erb-b2 receptor tyrosine kinase 2)
- marchf8 (membrane-associated ring finger (C3HC4) 8)
- mlc1 (modulator of VRAC current 1)
- nphs1 (NPHS1 adhesion molecule, nephrin)
- prnpa (prion protein a (Kanno blood group))
- prnpb (prion protein b)
